Organism: Homo sapiens
Source: Enrichr library huMAP
Set type: proteins that physically interact with the named protein or belong to its complex
Resource: http://proteincomplexes.org/

Genes (67):
ATP5F1C, BTF3, EBNA1BP2, EEF2, EIF1AY, FAU, GRWD1, H1-1, RPL10, RPL10A, RPL11, RPL12, RPL13, RPL14, RPL15, RPL18, RPL18A, RPL21, RPL22, RPL23, RPL23A, RPL24, RPL26, RPL26L1, RPL27,
RPL27A, RPL3, RPL30, RPL31, RPL34, RPL35, RPL36, RPL36AL, RPL37, RPL37A, RPL39, RPL3L, RPL4, RPL6, RPL7, RPL7A, RPL8, RPL9, RPLP0, RPLP2, RPS11, RPS12, RPS13, RPS14, RPS15A,
RPS19, RPS20, RPS23, RPS25, RPS27A, RPS29, RPS3, RPS3A, RPS4X, RPS5, RPS7, RPS8, RPS9, RPSA, SLC25A5, SLC25A6, SRPK1

Gene list: RPS26
